Organism: Homo sapiens
Source: KEA3, Cheng.KSIN library
Content: kinase-substrate interactions compiled by Cheng and colleagues

Substrates (5):
- HSF1 (heat shock transcription factor 1)
- KRT8 (keratin 8)
- MAPK3 (mitogen-activated protein kinase 3)
- MTA1 (metastasis associated 1)
- RPS6KA2 (ribosomal protein S6 kinase A2)

Kinase: MAP2K2 (mitogen-activated protein kinase kinase 2)
